# PMC7397849-supp Gad.338681.120 Supplemental Table S2.xlsx-S2B In Vivo shared-Suppl Table S2B Shared Genes Between RCAS-YAP1-MAMLD1-dR3R1 RCAS-YAP1-FAM118B RCAS-YAP1-TFE3 In Vivo Tumors RCAS Mouse TFE3

Organism: Homo sapiens
Source: Enrichr library Rummagene transcription factors
Set type: gene sets mined from supplementary tables of open-access papers
Resource: https://rummagene.com/

Genes (1468):
HEXB, ADAP2, C2, CSF1, ITPRIPL2, RPS28, ADAMTSL4, LOXL4, PYHIN1, PDPN, SUCNR1, ADAMTS9, CD86, MYBL2, CASP1, CLIC1, NFKB1, TMOD3, TGDS, FCGR2C, CD93, ATF3, LHFPL6, CCL3, LOX,
PTTG1, TEAD3, VWA5A, PTGR1, RPS3A, GDF3, ARHGAP11A, DENND1C, PMEPA1, NUAK2, SLFN12L, HSD3B7, STARD13, ITGA1, LCP1, NUF2, POLE2, TRIM14, SEMA3B, PLA2G4A, NSL1, C1QTNF1, STX11, USP18, DOCK2,
NAGPA, TPX2, PTPN14, RBPMS, CXCL10, APOBR, ADAMTS7, FLNC, CXCL11, CD5L, LIMD1, ACADS, PLAUR, CKAP2L, TMEM37, CYP4V2, HCAR3, NCKAP1L, LOXL1, KCTD11, LGMN, SKA3, VAMP5, PON3, RPL23,
CLSPN, SEC61A1, SMAD6, SHKBP1, TIFAB, LPCAT2, REST, RINL, BATF2, MSR1, JAK3, IL6ST, TRIM47, MLKL, LRR1, CCND1, SOCS3, RHOH, RPL18A, TFAP2A, RAD54L, SLC11A1, UBE2L6, NAT2, KIF22,
NANS, SPARC, PIF1, CLN5, ARHGAP9, PHF11, TNFRSF10C, AQP5, LIX1L, NME1-NME2, COL1A2, PHF19, P4HB, NCF1, OIP5, LITAF, ERCC6L, TEAD2, MEFV, SLC37A2, TRIP10, FBXO17, C3AR1, NTN4, GPR171,
BMP1, ESCO2, CR1L, ACTA2, TEAD1, OAS2, SYK, YBX1, SH3PXD2B, PALLD, PIK3R5, POC1B-GALNT4, SASH3, ZFP36L2, CCL13, BCL2A1, EHD2, CPQ, NID2, CEP55, TYMS, RPS16, ITLN2, FBXO5, CD74,
INPPL1, CPNE3, PDGFRB, CCNF, WAS, EFCAB11, TMEM179B, SHMT2, KNTC1, STON1, ARTN, LEPROT, FOXF1, PTPN22, MNDA, TNFRSF1B, PYGL, SNAI2, ITPRIPL1, SMTN, ITGA5, SHROOM3, CLEC10A, LAMB2, TRIM56,
SEC31B, THBS1, CTNND1, FKBP10, LRRFIP1, RPS9, CCL23, TTC32, SPC25, MYO9B, CCNA2, LMF2, STK17B, RBM47, NT5DC2, SLC38A6, DPEP2, GPR183, HEG1, ARHGEF39, DOCK8, COL5A3, CEBPA, LGALS1, RPS17,
P3H1, HCK, LYL1, PMP22, ELOVL1, SH3BP2, AKIP1, SLC25A43, DPYS, RBMS2, ICAM1, IRAK4, ASF1B, PARP12, EFNB1, TREM2, CTSA, CD72, NEDD1, BAG3, LILRB5, OAS3, TOR4A, TSPAN32, HAAO,
MMP13, MMP25, HACD4, NR1H3, HLA-DMB, CD33, LGALS3BP, TNFRSF12A, CCNB2, MDFIC, CDCA8, MMP3, TGFBI, KIF11, LILRA1, PLOD2, NPC2, CASP12, FRMD8P1, DDX39A, SERPING1, PLK4, CCL18, APAF1, CSF1R,
LAMB1, AKNA, TNFSF11, TIPE2, BRCA1, ITPRIP, INPP5D, ITLN1, STT3A, SAMD9L, EDEM1, TMEM140, ARL5C, STAB1, MAFF, RAP1BL, TMEM258, VGLL3, WDFY4, FAM167B, DTX3L, LPIN3, TNC, FKBP7, F2R,
SPHK1, KNG1, TICRR, CD300LD, PTPN7, MTAP, ESPL1, ANXA5, NFKB2, RPL32, CRTAP, ZNF217, CENPN, PDLIM4, SHCBP1, PRR11, ADAMTS5, SERPINB6, ADAMTS14, CEBPB, AIF1, C1QTNF6, KYNU, AOAH, MELK,
KCNE3, CDK1, PLEKHO2, TK1, PALD1, RNF125, SAMHD1, KLF6, PXN, P2RY10, SNAI1, HSPB2, CENPH, CKAP2, TNFSF18, TXNIP, KCNN4, TNFAIP8, XKR5, AIM2, RASA4, CTNNA1, SLAMF8, DHRS9, LILRA3,
CDCA3, MAPKAPK3, SOAT2, CDKN2B, EIF2AK2, IQGAP3, CSF2RA, FES, MCM10, PROS1, WASF2, FAS, TXNDC5, TNFRSF1A, TMC8, RGL3, CSTB, MEOX1, AURKB, STK10, SMC2, GDF15, TRIP13, TNFSF8, TREML2,
ASNSD1, SECTM1, FCER1G, FCGR3B, KNSTRN, H6PD, HOXB4, RSU1, SIGLEC1, HSP90B1, NEK6, P2RX7, PDIA3, MYD88, LAMC1, FCGR2B, CHST14, FSTL1, PFKFB4, H3-5, SP110, TRIOBP, GINS1, MOB1A, ANGPT2,
NUPR1, LRP10, ZC3H12A, HLX, VAMP8, EREG, ARHGAP19, HTRA3, TAF1D, LY86, PLD4, PRRC1, TEP1, MCM5, ACAP1, RPS8, SCIMP, PRICKLE3, RIN3, C5AR1, PFN1, RNASE6, PLP2, CYTH4, TREM1,
IL2RG, SIRPG, CDKN3, MOCOS, CKS1B, NFKBIE, NIBAN1, GPX1, IL11, COL12A1, GCNT1, IFITM1, SNX20, CTSH, ADGRE2, LOXL3, CENPL, RBMS1, DOK1, SLC10A3, UBTD1, ANKLE1, IL18RAP, ITGA9, P2RY2,
TMEM150A, MYO1E, POSTN, ANXA9, RRAS, C1RL, ADGRG5, ARPC1B, AMOTL2, HMMR, TIMP1, TPT1P8, WDR62, CSF2RB, TMEM106A, FHOD1, MGARP, SPP1, CTSE, CMTM7, GIMAP7, PPP1R18, C4A, STAT6, PYCARD,
CDC45, NRM, SLC1A5, IRAG2, PLXNB2, NIPAL1, IL10RB, IFI27, ITGB2, EPSTI1, GLMP, CBFB, AJUBA, GSAP, RASSF4, IL1RN, PIEZO1, KDELR2, FZD7, STIL, GMIP, LACC1, ECT2, TPT1, TMEM123,
CD63, KANK2, TNNI2, COPZ2, SAA1, BIN2, B2M, CD14, IGSF6, ELF4, DHX58, CMTM3, SAA2, TMEM71, SEPTIN2, APLNR, CREB3L1, TSPAN4, TRIM25, GALNT4, SIGLEC11, PRSS57, CDC6, RPLP2, SCAMP2,
SLC35D2, LRRK1, RUNX1, AK2, CTSZ, RPS13, APBB1IP, SLC7A7, TNF, SGCD, CTSS, GTSE1, PTPN6, RPL27, CCDC102A, LSP1, SLFN12, RETNLB, HSPB8, DDX11, NMI, P4HA1, FMNL3, RAD51B, CCL7,
NFE2L2, VASP, CENPI, ARHGEF5, RYK, UGDH, MALT1, MCEMP1, KIF15, FRK, KIAA0040, CD300A, RAB3IL1, CYSLTR1, DDR2, UBE2C, CKAP4, CD300LB, GZMB, MTBP, NPEPL1, ADM, GXYLT2, DSE, RPL10A,
PIK3CG, CSK, DRAM1, CDRT4, TASL, PARP10, CLEC7A, TLCD2, SLC16A3, IRF8, TAP1, MAP2K3, BUB1, RENBP, SIRPA, IKBKE, POLE, SLFN11, RAB20, IL21R, PPFIBP1, IRF5, TRAM2, RGS1, IL6,
TMC6, GRN, CDC20, IRF1, CLEC2D, ADM2, POLA2, NUSAP1, STAT3, C1S, TMEM86A, CAPG, CYBA, ARHGEF1, SYDE1, NCF1C, KIF20B, LAIR2, ITGB1, IL2RB, ANXA3, OSMR, PIK3AP1, TGFBR2, ADGRE5,
ESYT1, ATP10A, NCF4, PROCR, CXCR2, KIRREL1, GNAI3, NIBAN2, WWTR1, MFSD1, PRELP, FCRLA, MAP3K8, CCL4L1, LIPA, HPGDS, FOLR2, ITGA11, TLN1, GULP1, SIGLEC10, ADAMTSL1, ARL11, CD37, IFI27L2,
CLEC5A, CLEC12A, NME2P1, MCOLN2, NKIRAS2, SIGLEC16, TMEM119, SMIM24, LILRB1, GALNS, MCM2, ACTN1, IL7R, S100A10, TCFL5, DHRS3, PDIA5, TIMD4, GADD45G, FILIP1L, AKR1B10, SUSD3, AGA, PPP4R1, MAP3K1,
MVP, MUC1, RPS12, STXBP2, LIF, BACH1, MYH9, KIF20A, PTTG2, SNX22, VEGFC, ALOX5, FIGNL1, CXCR4, PLCB2, PLAC8, ARHGDIB, SKA1, ULBP1, ATP8B4, LAG3, TLR9, DNASE1L1, COL4A6, HMGB2,
CDCA4, LRRC8E, CDCA7L, CENPA, IL10RA, LILRA4, SLC16A10, TRIM16L, MDFI, ATP6V0D2, NUP37, MICAL1, SNX9, LY9, PLIN3, GINS2, ANXA4, FN1, LILRA5, TBXAS1, ATP6V0E1, PTGIR, MYO1G, GALK1, CD53,
EIF4EBP1, GNGT2, LMNA, IFNGR1, RAC2, KIF4B, CCL8, ANGPTL4, DNASE2, ABHD15, DDIAS, CDK2, CHEK1, SLFN13, CDKN1A, VGLL4, GPX8, APOBEC1, GALNT12, TNFRSF14, RPS27L, RAB38, PARP14, PSTPIP1, SCPEP1,
UPP1, CCL3L3, ANXA2P2, MTFR2, AKAP13, CDKN2A, LPP, TNFAIP2, CDKN2C, ZC3HAV1, MYO1F, NID1, NCAPH, IL36R, FSTL3, SLAMF7, MMP14, ITPR3, TULP3, SYNGR2, MYL12B, FOXM1, SLAMF9, OSTF1, CD48,
BIRC5, HSP90B2P, RND3, BTLA, CDC25C, ANKRD1, TRAF4, SLC75A1, CDT1, C4B_2, USP41P, ALKBH3, FBLIM1, ITGAX, RHOJ, RNASE2, PPIC, BST2, CD44, CMKLR1, NLRP1, TOR3A, PLOD3, DSCC1, CCL5,
NR1H4, ORC1, SPDL1, MAN2B1, TGM1, LAIR1, AKR1B15, SLC12A7, E2F7, CXCL9, PALB2, NLRP3, KIF4A, IKZF1, S1PR3, MTERF1, BAK1, SHC1, CCL4, CLEC4D, MMP11, TIMP3, NLRC5, ISG15, COL18A1,
COMP, KCNK6, RIPK3, CD200R1, PDCD1, HEXA, ADAM17, UHRF1, PTAFR, EXO1, B3GNT3, TGM2, EPHA2, CNR2, MSN, SLC43A1, FKBP11, F10, PTBP1, H1-2, SZRD1, COL5A2, FLI1, TNFSF9, PRELID2,
TBC1D2B, BCL3, EMP1, IL17RC, CASP6, HELZ2, CX3CR1, RNASE4, ANTXR2, SDC1, CNN3, TTC7A, CD180, RAD51, WTIP, SPNS3, LCN2, HPS1, PDIA4, GAS2L3, KIF18B, THBS2, UNC93B1, LAPTM5, SIGLEC24P,
STAT5A, ADAM12, ZFP36L1, HBEGF, PGM1, SLC12A4, IFI27L1, TIRAP, RNASE3, PNPLA7, KIFC1, E2F8, NECAP2, TMPO, COL11A1, YIF1A, CALU, PTPN18, HSPG2, PLEKHA2, DOK2, NAPSA, KIF18A, RALB, CD69,
DENND2B, DHH, ANP32B, TCN2, SMAGP, CD22, CTSC, RNFT1, ADAMTS1, LTBR, ITGB5, TREML4, TNFRSF10D, FCGR1A, NOX4, SPN, AXL, MYO7A, CTHRC1, UGT1A6, SERPINE1, CFLAR, BST1, SERPINH1, CLIC4,
PHLDB3, HNRNPF, FHL3, USP44, H3-3A, RAP1B, PTTG3P, CEBPD, TCF7, ZC3H12D, GUSB, P4HA3, TNFRSF10A, ALOX15, FURIN, SACK1D, TLR1, PSMB9, CD300LF, BIRC3, ARHGAP30, CALR, IL4R, FADD, RASA4B,
SPC24, UACA, CIITA, PTX3, SERPINA3, ABCC3, CTSD, RRBP1, BNIP2, PXDC1, ACTN4, HAUS1, LMNB1, GNAI2, FAM114A1, ZBP1, SAT1, CST7, CCL2, PLA2R1, CFB, ORAI1, YBX3, MTHFS, AFAP1L2,
SIGLECL1, NAGLU, CXCR3, UBD, IFI44, HEATR5A, SIRPB1, SRGN, NPM3, IRF7, AGPAT2, PRSS23, AFF1, CD109, ULBP3, IGF2BP2, TMED3, SYNE3, MYOF, ARHGAP22, HLA-DQB2, RARG, POLH, LRRC25, LIMA1,
E2F2, TCAF2C, C3, SPATA6, PARP9, FGD2, THEMIS2, FCGR2A, BRIP1, VIM, ANG, TOP2A, SPI1, DLGAP5, CASP7, SEC61B, DUSP11, SLC44A2, NME2, SH3TC1, NFATC1, TLR6, FNDC7, LAMP2, PIM1,
FNDC3B, FGL2, MX1, GALNT10, HCAR2, TMCO4, IGFBP2, IGFBP7, RHOC, LYZ, ZBTB42, FGR, SBNO2, RIPK1, PMF1, TMEM221, KIF14, TMEM176B, CYBB, TMEM39A, REEP4, RRM1, PI4K2B, FBN2, RHBDF2,
MASTL, PVR, BUB1B, SLC66A3, PBK, LGALS3, ARG1, DERA, TINAGL1, FTL, PIEZO2, TRIB3, NCAPG, EMILIN2, M1AP, LPAR5, RHBDF1, ASAH1, SMIM3, NDC80, BAZ1A, IFNAR2, TLR7, SLC25A45, ELK3,
DDX12P, HROB, ATF1, PLSCR1, CHST7, LILRA6, THOC6, RCN3, ITGA6, DDX21, FAM111A, FRRS1, STEAP4, CDK6, GIMAP5, LTBP3, TNFSF4, HPSE, ITGAM, PHLDB2, POLD1, RAI14, IFITM2, GIMAP4, MS4A6E,
HK2, TAGLN2, C1QC, FOLR3, SLC10A6, MICALL2, SSC5D, SLC43A3, CARD9, CRELD2, PLOD1, CLEC6A, SLC17A9, TRPV4, IGFBP3, YAP1, CD52, SGPL1, NEDD9, FPGS, PRC1, EFEMP2, TUBB6, CA9, KLRB1,
DCSTAMP, RPS2, AURKA, ISG20, TEC, RPS4X, C1R, FCGR3A, EYA4, DBF4, TMEM176A, CTDSP1, LIPH, ALOX5AP, RASAL3, MCM6, CKS2, SWAP70, CCDC88B, PHYHD1, SDF2L1, DNA2, ANXA2, EEF1G, PMF1-BGLAP,
TRIM16, SIGLEC6, P2RY6, CCR2, MTHFD2, CCL15, UCK2, PCOLCE, FERMT3, CD200R1L, GNA15, FRMD8, SNX18, ASPM, NOS2, MFAP5, CRIP1, SEPTIN10, OSM, PLIN2, ANXA1, FBXL8, APRT, LOXL2, PDLIM1,
EHD4, NEK2, CDC42BPG, COL4A2, STAP2, IRF9, SAMSN1, FLNB, PARP3, TNFAIP3, UBA7, CHSY1, CMTM6, HCLS1, CCR5, SVEP1, GPX7, TCAF2, MCM3, STAP1, DEF6, KLRC4-KLRK1, HDAC7, RNH1, FZD6,
RASGRP3, SLAMF6, PPP1R14B, GZMH, KCNJ15, PAK6, RPS26, ERBB2, PTPRC, TAP2, CHAF1B, BATF, PRDM1, DENND2C, CHEK2, SLA, PGD, AFP, TRIP6, LY96, COL4A5, NFATC3, MX2, NAT1, SVIL,
IRGM, GDPD3, HK3, C1QA, CYP4F3, ZFP36, ACP5, NFKBIZ, GSDMD, KLHL6, LCP2, AEBP1, VAV1, CYTIP, CLEC4E, OASL, MMP23B, TRADD, KLRK1, ATF5, BUB1B-PAK6, IQGAP1, ALDH16A1, HAVCR2, PSMB8,
LYN, MAPKAPK2, TNFRSF10B, IRF4, TGIF1, TGFB1, TSPO, GMFG, CNN2, PLAU, SERP1, RIGI, MYO1C, RSAD2, COLGALT1, NFATC4, LMAN1, MCM7, FCGR1BP, CEP192, PDIA6, HHAT, C4B, BTK, PLK1,
FYB1, LILRA2, TSKU, EDA2R, SIPA1, ELF1, ETS1, TGFB3, NFAM1, SURF4, CENPF, LAT2, ADAM8, PDGFB, ECM1, IKBIP, GPR65, PKN3, TP53, NCAPG2, DAB2, PPIB, HELLS, SKAP2, CLCF1,
CLEC4A, GPSM3, TNFRSF9, EMP3, PTPN21, TCIRG1, NEURL3, CTTNBP2NL, RELA, RRM2, PTBP3, BCAT2, TAPBP, S100A6, SLC25A24, CD40, GEN1, KCTD10, BORA, RAB29, CENPE, CD101, ARHGAP4, TMEM154, TICAM1,
GPR18, CD84, CAST, EMILIN1, PLEKHG2, CH25H, RPS18, DDX11L8, B4GALT1, ZMYND15, MMS22L, LAMA4, FOXD3, CCR1, AUNIP, EZH2, RPL6, COL16A1, TPCN2, ZNF385C, ODC1, FBN1, CXCL16, CYP39A1, ITGAL,
UCP2, MXRA8, SPIDR, NRROS, HFE, MYL12A, CXCL13, PLCG2, MXD3, SNAP23, APOC4, SLC39A1, NEIL3, ENTPD1, TROAP, MSRB3, TNIP3, NCF1B, C1QB, TTK, GPIHBP1, ITGB7, IFIT1B, HCST, NKG7,
GAPT, MID1, CALD1, SSR3, S100A4, ANO6, BCL2L12, KIF2C, OLR1, GABPA, LPXN, DPAGT1, IL1B, TGFBR1, ADGRE1, OAS1, FKBP9, SLFN5, MIS18BP1, IFIT1, KIF23, ULBP2, PLEK, CCL3L1, GLIPR2,
FBLN2, NPM1, MMP12, BARD1, AHNAK, NES, GMNN, CDK4, ADAM9, OLFML3, IFITM3, IFI35, RPS19, MPEG1, PRRX1, IL13RA1, CASP8, TTF2, RPL7, ECSCR, TFEC, NT5DC1, RPS26P11, GPR35, CDCA5,
CDCA2, MILR1, ABRACL, CCNB1, CCL4L2, RRAS2, TFPI2, DEPDC1, TNS3, MKI67, EPHB4, DDX60, STING1, HMOX1, CD151, NCF2, P2RX4, KDELR3, STON1-GTF2A1L, MS4A6A, GPC4, STC2, SERPINB9, P3H3, MMP2,
SMC4, ZWILCH, PSD4, CR1, PGLS, TACC3, RUNX3, LILRB2, S100A11, VCL, SLC15A3, CYP20A1, HLA-DQB1, F7, NFE2, TLR4, IL6R, RPL18, TAX1BP3, MS4A7, CCL11, LRP5, EVA1B, ARAP1, CLEC4C,
FLNA, GLB1, TYROBP, PPP1R3B, COTL1, ROCK1, COL4A1, BIN3, PSKH1, DNASE1L3, S1PR2, TARM1, XDH, TLR2, RBL1, PPM1J, RBBP8, IL1A

Study: PMC7397849
